Organism: Gallus gallus
Source: Gene Ontology annotations
Aspect: biological process
Evidence codes: IEA electronic annotation

Genes annotated directly (1):
- FOXJ1 (forkhead box J1): involved in, IEA

GO term: glomerular parietal epithelial cell development
The process whose specific outcome is the progression of a glomerular parietal epithelial cell over time, from its formation to the mature structure. Glomerular parietal epithelial cells are specialized epithelial cells that form tight junctions as a barrier to protein transport.
Identifier: GO:0072016
Synonyms: Bowman's capsule development
Parent terms: is a glomerular epithelial cell development; is a animal gross anatomical part developmental process; part of glomerular parietal epithelial cell differentiation
